Organism: Mus musculus
Source: DoRothEA, low-confidence levels D and E
Confidence scale: A (highest, curated) to E (lowest, predicted from motifs or co-expression)

Confidence E, positive mode of regulation (142):
Lhx4 Nicn1 Pter Pla2g12a Zfp974 Dpy19l4 Mrps14 Primpol Usp51 Rnf180 Etfbkmt Napepld Mapkapk2 Abhd10 Irak1bp1 Hfe Akap3 Kbtbd7 Lancl1 Tfcp2 Lyrm7 Ehhadh Carf Map10 Msh2
Ptcd2 Zfp30 5730455P16Rik Nvl Crot Zfp607a Zfp14 Ntpcr Ift70a2 Sirt5 Krit1 Trmt1l Bbs10 Casp8ap2 Zfp62 Asf1a Wdr31 Aasdh Isca2 Setdb2 Ptgr3 Tmem144 Thnsl1 Zfp953 Senp8
Erlin2 Zfp606 Cbr4 Tmem232 Cetn3 Pcbd2 Ift70b Skida1 Dus4l Zmym4 Togaram1 Ift70a1 Efcab11 Bkgd Slx4ip Mettl15 Zmym1 Pigv Dhfr Mtnap1 Scrn3 Zfp595 Vps50 Zmynd12 Sall2
Nubpl Slc12a6 Igf1r Vps52 Cxxc4 L2hgdh Wdr5b Zfp623 Dusp19 Nudt6 Zbtb14 Mppe1 Kbtbd6 Impact Rnf170 Rmi1 Kdm4a Mblac2 Zfp626 Rsph3b Atf7ip Krcc1 Mtres1 Osgepl1 Slc35e3
Zfp60 Yipf4 Arv1 Dbt Pex12 Haus3 Ermard Fam47e Smc2 Orc4 Dema1 Usf3 Hdhd2 Zfp59 Zfp78 Nudt12 Zfp420 Zfp607b Rsph3a Lias Tceanc2 Eri2 Tnrc6b Pxmp4 C2cd5
Ermardl2 Cep192 Rpap2 Spg11 Synj2bp Zfp457 Ipp Slc24a1 Nudt13 Zfp850 Triqk Smarca2 Zfp738 Efcab7 Brox Dis3l Gopc

Transcription factor: Zfp874b (zinc finger protein 874b)
